cellular response to tetrahydrofolate (GO:1904482)
Mus musculus, miEAA, GO Annotations indirect mature

microRNAs (1):
mmu-miR-30e-5p
